Organism: Homo sapiens
Source: Harmonizome dataset HMDB Metabolites of Enzymes
Set type: metabolite
Association: protein-metabolite associations by manual literature curation
Measurement: association by literature curation

Genes (34):
MOGAT2, PNLIPRP1, MOGAT3, CPT2, LPL, PLB1, LIPC, APOC3, APOA1, APOE, SLC27A1, CES1, APOB, APOA5, PNLIPRP2, APOA4, CD36, PNLIP, PNPLA3, MGLL, PNPLA4, LIPF, CPT1B, P4HB, LIPE,
CEL, DGAT2, LIPG, LIPA, CETP, DGAT1, CPT1A, MTTP, MOGAT1

Set: TG(14:1(9Z)/18:1(11Z)/20:4(5Z,8Z,11Z,14Z))
Link: http://www.hmdb.ca/metabolites/HMDB47943
